# ATP metabolic process

Organism: Bos taurus
Source: Gene Ontology annotations
Aspect: biological process
Evidence codes: IBA biological aspect of ancestor; IEA electronic annotation; ISS sequence or structural similarity

The chemical reactions and pathways involving ATP, adenosine triphosphate, a universally important coenzyme and enzyme regulator.

Genes annotated directly (2):
- ENPP1 (ectonucleotide pyrophosphatase/phosphodiesterase 1): involved in, IBA
- ENPP3 (ectonucleotide pyrophosphatase/phosphodiesterase 3): involved in, ISS; IEA

Genes annotated directly: involved in, IEA (16):
ATP6V1B1 AMPD3 AK1 ATP5F1A AMPD2 ATP5F1B ATP6V1A AK5 AK2 ABCC6 VCP MYH7 ATP1A2 AK4 ATP6V1B2 CLPX

Further genes annotated to more specific terms (62):
HK3, GCK, PKLR, PGK1, LOC788745, A0AAA9S5Y6, A0A3Q1M7G3, UCP2, ATP5F1E, PARP1, NUDT5, ENO4, ATP5PD, ATP5MC2, ATP5F1C, A0ABI0NZB8, ATP5MF, PFKM, NMNAT1, PGK2, ADPGK, BPGM, ALDOB, ATP5MC1, LOC132345003,
ENO2, ATP8, PKM, SLC25A13, PGAM1, LOC132343201, HK2, PFKP, NUDT2, ENO3, LOC132345191, LOC101906916, PGAM2, PFKFB2, GAPDHS, ALDOA, ATP5PF, GPI, TGFB1, HK1, ATP5PO, ATP5MG, GAPDH, LOC112447087, PFKL,
ATP5ME, COX11, ATP5F1D, PARG, TPI1, ATP6, HKDC1, E1B959, ALDOC, ATP5MC3, ENO1, ATP5PB

Identifier: GO:0046034
Synonyms: ATP metabolism
Parent terms: is a nucleoside triphosphate metabolic process; is a purine ribonucleotide metabolic process; is a purine ribonucleoside triphosphate metabolic process
Child terms with annotated genes: glycolytic process (31); ATP biosynthetic process (29); ATP generation from poly-ADP-D-ribose (4)
